GO term: replication-born double-strand break repair via sister chromatid exchange
Species: Gallus gallus
Database: Gene Ontology annotations
Description: The repair of a replication-born double-strand DNA break in which the DNA molecule is repaired using the homologous sequence of the sister chromatid which serves as a template to repair the breaks.
Identifier: GO:1990414
Synonyms: replication-born DSB repair by SCE
Parent terms: is a double-strand break repair via homologous recombination
Aspect: biological process
Evidence codes: IBA biological aspect of ancestor

Genes annotated directly: involved in, IBA (5):
- FANCB (Fanconi anemia complementation group B)
- NIPBL (NIPBL cohesin loading factor)
- NIPBLZ (NIPBL cohesin loading factor Z)
- RAD21 (RAD21 cohesin complex component)
- RAD21L1 (RAD21 cohesin complex component like 1)
